# GOBP_NEGATIVE_REGULATION_OF_T_CELL_MEDIATED_IMMUNE_RESPONSE_TO_TUMOR_CELL

Organism: Mus musculus
Source: MSigDB 2026.2.Mm, GO biological process

negative regulation of T cell mediated immune response to tumor cell

Members (15):
4930438A08Rik, Ahr, Cd274, Fbxo38, Il4i1, Klhl22, Lag3, Lao1, Mapk3, Muc4, Pdcd1, Prkaa1, Ufl1, Usp5, Ywhag

Exact source: GO:0002841
